# ZNF174 (zinc finger protein 174)

Organism: Homo sapiens
Source: GTRD 20.06
Method: at least one ChIP-seq meta-cluster of the factor in the promoter, -1000 to +100 bp from the transcription start site

Bound genes (2):
RNF216, RNF216P1
